Organism: Escherichia coli K-12
Source: Gene Ontology annotations
Aspect: biological process
Evidence codes: IBA biological aspect of ancestor; IEP expression pattern; IMP mutant phenotype

Genes annotated directly (4):
- basS (sensor histidine kinase BasS): acts upstream of or within, IEP PMID:15659689
- cusF (copper/silver export system periplasmic binding protein): acts upstream of or within, IEP PMID:15659689
- zntA (Zn(2(+))/Cd(2(+))/Pb(2(+)) exporting P-type ATPase): acts upstream of or within, IMP PMID:9364914
- znuC (Zn(2(+)) ABC transporter ATP binding subunit): involved in, IBA

Further genes annotated to more specific terms (2):
- argT (lysine/arginine/ornithine ABC transporter periplasmic binding protein)
- zraS (sensor histidine kinase ZraS)

GO term: response to zinc ion
Any process that results in a change in state or activity of a cell or an organism (in terms of movement, secretion, enzyme production, gene expression, etc.) as a result of a zinc ion stimulus.
Identifier: GO:0010043
Synonyms: response to zinc
Parent terms: is a response to metal ion
Child terms with annotated genes: cellular response to zinc ion (2); stress response to zinc ion (1)
